Organism: Candida albicans SC5314
Source: Gene Ontology annotations
Aspect: biological process
Evidence codes: IBA biological aspect of ancestor; IMP mutant phenotype

Genes annotated directly (4):
- NUM11: acts upstream of or within, IMP PMID:40531863
- MDM36: acts upstream of or within, IMP PMID:40531863
- FZO1 (mitofusin): involved in, IBA
- DYN1 (dynein heavy chain): acts upstream of or within, IMP PMID:40531863

Further genes annotated to more specific terms (6):
TUB1, CAALFM_CR10420WA, TUB2, CAALFM_C104970WA, MDM10, DNM1

GO term: mitochondrion localization
Any process in which a mitochondrion or mitochondria are transported to, and/or maintained in, a specific location within the cell.
Identifier: GO:0051646
Synonyms: establishment and maintenance of mitochondria localization; establishment and maintenance of mitochondrion localization; localization of mitochondria; localization of mitochondrion; mitochondria localization; mitochondrial localization
Parent terms: is a organelle localization
Child terms with annotated genes: mitochondrion distribution (6); establishment of mitochondrion localization (2)
